Set: protein complex assembly (GO:0006461)
Species: Danio rerio
Database: FishEnrichr library GO Biological Process 2018
Set type: genes annotated to a Gene Ontology biological process

Genes (10):
- afg3l2 (AFG3 like matrix AAA peptidase subunit 2)
- cpap (centrosome assembly and centriole elongation protein)
- dnm1l (dynamin 1L)
- klhl12 (kelch like family member 12)
- mcu (mitochondrial calcium uniporter)
- ncf1 (neutrophil cytosolic factor 1)
- pef1 (penta-EF-hand domain containing 1)
- sec16b (SEC16 homolog B, endoplasmic reticulum export factor)
- si:ch1073-174d20
- st13 (ST13 Hsp70 interacting protein)
